mRNA regulatory element binding translation repressor activity
Mus musculus, Gene Ontology annotations

Antagonizes the ribosome-mediated translation of mRNA into a polypeptide via direct binding (through a selective and non-covalent interaction) to nucleic acid.

Identifier: GO:0000900
Synonyms: translation repressor activity, mRNA regulatory element binding
Parent terms: is a translation repressor activity
Aspect: molecular function
Evidence codes: IBA biological aspect of ancestor; IDA direct assay; IEA electronic annotation; ISO sequence orthology; ISS sequence or structural similarity

Genes annotated directly (9):
- Paip2 (polyadenylate-binding protein-interacting protein 2): enables, IEA; ISO PMID:16804161
- Paip2b (poly(A) binding protein interacting protein 2B): enables, IEA; ISS; ISO; ISO PMID:16804161
- Tyms (thymidylate synthase): enables, IEA; ISO
- Pura (purine rich element binding protein A): enables, IDA (has input Myh6; occurs in cardiac muscle cell) PMID:12933792
- Shmt1 (serine hydroxymethyltransferase 1 (soluble)): enables, IEA; ISO
- Cpeb2 (cytoplasmic polyadenylation element binding protein 2): enables, IDA PMID:18752464; ISS; IBA; ISO
- Cpeb3 (cytoplasmic polyadenylation element binding protein 3): enables, IDA PMID:22157746; IBA
- Rara (retinoic acid receptor, alpha): enables, ISO; IEA
- Cpeb1 (cytoplasmic polyadenylation element binding protein 1): enables, IDA PMID:18752464; IBA

Genes annotated directly: enables, IBA (6):
Cpeb4 Zfp36l2 Zfp36l3 Zfp36 Gigyf2 Zfp36l1

Genes annotated directly: enables, ISO (4):
- Aco1 (aconitase 1)
- Purb (purine rich element binding protein B)
- Ireb2 (iron responsive element binding protein 2)
- Dhfr (dihydrofolate reductase)
